Horsepox virus HSPV042 (dUTPase; Provisional)
Homo sapiens, Enrichr library Virus-Host PPI P-HIPSTer 2020

Set type: human proteins that interact, or are predicted to interact, with a virus or viral protein
Resource: http://phipster.org/

Genes (21):
CDK2, CSNK2A1, DUT, EP300, ERVK-9, FN1, GRB2, ITGA4, SFN, SRC, STAT1, STAT3, TP53, TRIB3, VHL, YWHAB, YWHAE, YWHAG, YWHAH, YWHAQ, YWHAZ
